GO term: ruffle membrane
Species: Dictyostelium discoideum
Database: Gene Ontology annotations
Description: The portion of the plasma membrane surrounding a ruffle.
Identifier: GO:0032587
Parent terms: is a cell projection membrane; is a leading edge membrane; part of ruffle
Aspect: cellular component
Evidence codes: IBA biological aspect of ancestor

Genes annotated directly (1):
- cbpB (calcium-binding protein): colocalizes with, IBA
